Organism: Candida parapsilosis CDC317
Source: Gene Ontology annotations
Aspect: cellular component
Evidence codes: IEA electronic annotation

Genes annotated directly (1):
- EAF6 (Eaf6p): part of, IEA

Further genes annotated to more specific terms (4):
ARP4 CPAR2_103380 CPAR2_808600 EAF7

GO term: histone acetyltransferase complex
A protein complex that possesses histone acetyltransferase activity.
Identifier: GO:0000123
Synonyms: histone acetylase complex
Parent terms: is a protein acetyltransferase complex; part of chromatin
Child terms with annotated genes: SAGA-type complex (2); H4 histone acetyltransferase complex (2)
